# centrosome localization

Organism: Rattus norvegicus
Source: Gene Ontology annotations
Aspect: biological process
Evidence codes: IBA biological aspect of ancestor; IEA electronic annotation; ISO sequence orthology; ISS sequence or structural similarity

Any process in which a centrosome is transported to, and/or maintained in, a specific location within the cell.

Genes annotated directly (8):
- Syne1 (spectrin repeat containing nuclear envelope protein 1): involved in, ISO
- Bicd2 (BICD cargo adaptor 2): involved in, ISO
- Pafah1b1 (platelet-activating factor acetylhydrolase 1b, regulatory subunit 1): involved in, IEA
- Nde1 (nudE neurodevelopment protein 1): involved in, IBA
- Ndel1 (nudE neurodevelopment protein 1-like 1): acts upstream of or within, ISO | involved in, IBA
- Kif5b (kinesin family member 5B): involved in, ISS; ISO
- Get4 (guided entry of tail-anchored proteins factor 4): involved in, IEA
- Tmem201 (transmembrane protein 201): involved in, ISO

Genes annotated directly: involved in, IEA; ISO (4):
- Sun1 (Sad1 and UNC84 domain containing 1)
- Syne2 (spectrin repeat containing nuclear envelope protein 2)
- Sun2 (Sad1 and UNC84 domain containing 2)
- Ranbp2 (RAN binding protein 2)

Genes annotated directly: acts upstream of or within, ISO (10):
Ift20, Ccdc141, Nubp1, Nin, Pard3, Ints13, Sema6a, Dync1li2, Aurka, Plxna2

Further genes annotated to more specific terms (11):
Dlg1, Misp, Ezr, Cep83, Gpsm2, Fhod1, Aspm, Akap9, Pkhd1, Tbccd1, Spout1

Identifier: GO:0051642
Synonyms: centrosome localisation; establishment and maintenance of centrosome localization
Parent terms: is a microtubule organizing center localization
Child terms with annotated genes: establishment of centrosome localization (7); maintenance of centrosome location (6)
